Organism: Homo sapiens
Source: Harmonizome dataset PFOCR Pathway Figure Associations 2023
Set type: pathway

Genes (7):
IFNAR1, IFNAR2, IRS2, JAK1, STAT1, STAT2, TYK2

Set: PMC2715971__F2
Interaction between insulin and interferon-alfa signaling pathway (Pathway Figure Optical Character Recognition, )
Study: PMC2715971
Link: https://pfocr.wikipathways.org/figures/PMC2715971__F2.html
